Transcription factor: NRG2 (Nrg2p)
Species: Saccharomyces cerevisiae
Database: TFLink, small- and large-scale evidence

Targets (118):
- ADK2 (adenylate kinase ADK2)
- AGA2 (Aga2p)
- AGP2 (Agp2p)
- AIM19 (Aim19p)
- AIM34 (Aim34p)
- AIM36 (Aim36p)
- ALD3 (aldehyde dehydrogenase (NAD(+)) ALD3)
- ALD4 (aldehyde dehydrogenase (NADP(+)) ALD4)
- ASG7 (Asg7p)
- ATP15 (F1F0 ATP synthase subunit epsilon)
- ATP16 (F1F0 ATP synthase subunit delta)
- ATP17 (F1F0 ATP synthase subunit f)
- ATP18 (F1F0 ATP synthase subunit i)
- ATP2 (F1F0 ATP synthase subunit beta)
- ATP20 (F1F0 ATP synthase subunit g)
- ATP4 (F1F0 ATP synthase subunit 4)
- ATP5 (F1F0 ATP synthase subunit 5)
- CLB1 (B-type cyclin CLB1)
- COX16 (Cox16p)
- COX4 (cytochrome c oxidase subunit IV)
- COX5A (cytochrome c oxidase subunit Va)
- COX5B (cytochrome c oxidase subunit Vb)
- COX6 (cytochrome c oxidase subunit VI)
- COX7 (cytochrome c oxidase subunit VII)
- CRC1 (carnitine:acyl carnitine antiporter)
- CTR3 (high-affinity Cu transporter CTR3)
- CTT1 (catalase T)
- CUP1-1 (metallothionein CUP1-1)
- CUP1-2 (metallothionein CUP1-2)
- CUP9 (Cup9p)
- CYB2 (L-lactate dehydrogenase (cytochrome))
- CYC1 (cytochrome c isoform 1)
- CYC7 (cytochrome c isoform 2)
- DAL3 (ureidoglycolate hydrolase)
- DEF1 (DNA damage-responsive RNA polymerase-degradation factor DEF1)
- DOG2 (2-deoxyglucose-6-phosphatase)
- ELO1 (fatty acid elongase ELO1)
- ENA1 (Na(+)/Li(+)-exporting P-type ATPase ENA1)
- FET3 (ferroxidase FET3)
- FLO11 (Flo11p)
- FMC1 (Fmc1p)
- FMP16 (Fmp16p)
- FRE4 (ferric-chelate reductase)
- FUS1 (Fus1p)
- GAL7 (UDP-glucose:hexose-1-phosphate uridylyltransferase)
- GLC3 (1,4-alpha-glucan branching enzyme)
- GOR1 (glyoxylate reductase)
- GSP2 (Ran GTPase GSP2)
- GSY1 (glycogen (starch) synthase GSY1)
- HXK1 (hexokinase 1)
- HXT6 (hexose transporter HXT6)
- IDH2 (isocitrate dehydrogenase (NAD(+)) IDH2)
- IMP2 (endopeptidase catalytic subunit)
- IMP2'
- INH1 (ATPase inhibitor)
- INM2 (inositol monophosphate 1-phosphatase INM2)
- LAM4 (Lam4p)
- LRG1 (GTPase-activating protein LRG1)
- LSP1 (lipid-binding protein LSP1)
- MCR1 (cytochrome-b5 reductase)
- MDG1 (Mdg1p)
- MFA1 (mating pheromone a)
- MIC19 (Mic19p)
- MIX14 (Mix14p)
- MRPL33 (mitochondrial 54S ribosomal protein uL30m MRPL33)
- MRPL7 (mitochondrial 54S ribosomal protein uL5m MRPL7)
- MRPS17 (mitochondrial 37S ribosomal protein uS17m MRPS17)
- MRPS18 (mitochondrial 37S ribosomal protein uS11m MRPS18)
- MTC3 (Mtc3p)
- MTH1 (Mth1p)
- NCE102 (Nce102p)
- NDE1 (NADH-ubiquinone reductase (H(+)-translocating) NDE1)
- NDI1 (NADH-ubiquinone reductase (H(+)-translocating) NDI1)
- NGL1 (RNA exonuclease)
- NUP42 (FG-nucleoporin NUP42)
- ODC1 (mitochondrial 2-oxodicarboxylate carrier)
- PDR11 (ATP-binding cassette multidrug transporter PDR11)
- PET117 (Pet117p)
- PEX2 (ubiquitin-protein ligase peroxin 2)
- PGM2 (phosphoglucomutase PGM2)
- PGU1 (endo-polygalacturonase)
- PHO84 (phosphate transporter PHO84)
- PHO89 (Pho89p)
- PNS1 (Pns1p)
- PRM1 (pheromone-regulated protein PRM1)
- PRY1 (sterol-binding protein)
- PRY3 (Pry3p)
- PTR2 (Ptr2p)
- PUT4 (proline permease PUT4)
- PYK2 (pyruvate kinase PYK2)
- QCR2 (ubiquinol--cytochrome-c reductase subunit 2)
- RAP1 (DNA-binding transcription factor RAP1)
- RIP1 (ubiquinol--cytochrome-c reductase catalytic subunit RIP1)
- RPI1 (Rpi1p)
- RPL22B (60S ribosomal protein eL22 RPL22B)
- RPL7A (60S ribosomal protein uL30 RPL7A)
- RPL8A (60S ribosomal protein eL8 RPL8A)
- RPL9A (60S ribosomal protein uL6 RPL9A)
- RPM2 (ribonuclease P)
- RRM3 (DNA helicase)
- RSB1 (phospholipid-translocating ATPase RSB1)
- RSF2 (Rsf2p)
- RSM10 (mitochondrial 37S ribosomal protein uS10m RSM10)
- RTC2 (cationic amino acid transporter)
- RTC6 (mitochondrial 54S ribosomal protein bL36m RTC6)
- SDH5 (succinate dehydrogenase assembly factor SDH5)
- SDP1 (mitogen-activated protein kinase tyrosine protein phosphatase SDP1)
- SGA1 (glucan 1,4-alpha-glucosidase)
- SHC1 (Shc1p)
- SUC2 (beta-fructofuranosidase SUC2)
- TAT1 (amino acid transporter TAT1)
- TIP1 (putative lipase)
- TIP20 (Tip20p)
- TUF1 (translation elongation factor Tu)
- WSC4 (Wsc4p)
- XBP1 (Xbp1p)
- ZPS1 (Zps1p)
- ZRT1 (high-affinity Zn(2+) transporter ZRT1)
